syndromic X-linked intellectual disability 34
Homo sapiens, Rat Genome Database disease ontology annotations

A syndromic X-linked intellectual disability characterized by delayed psychomotor development, intellectual disability, impaired speech, dysmorphic facial features, and mild structural brain abnormalities, including thickening of the corpus callosum that has material basis in mutation in the NONO gene on chromosome Xq13.

Identifier: DOID:0060817
Synonyms: macrocephaly-intellectual disability-left ventricular non compaction syndrome; MENTAL RETARDATION, X-LINKED, SYNDROMIC, MIRCSOF-LANGOUET TYPE; MRXS34; MRXSML; syndromic X-linked intellectual developmental disorder 34; syndromic X-linked mental retardation 34
Parent terms: is a syndromic X-linked intellectual disability
Evidence codes: IAGP association of genotype and phenotype

Genes annotated directly (1):
- NONO (non-POU domain containing octamer binding): IAGP from ClinVar; IAGP from OMIM; IAGP from ClinVar PMID:25741868; 1 more
